glycosyltransferase activity
Danio rerio, Gene Ontology annotations

Catalysis of the transfer of a glycosyl group from one compound (donor) to another (acceptor).

Identifier: GO:0016757
Synonyms: transferase activity, transferring glycosyl groups; transglycosidase activity; transglycosylase activity
Parent terms: is a transferase activity
Child terms with annotated genes: UDP-glycosyltransferase activity (129); sialyltransferase activity (18); hexosyltransferase activity (169); pentosyltransferase activity (48)
Aspect: molecular function
Evidence codes: IBA biological aspect of ancestor; IDA direct assay; IEA electronic annotation

Genes annotated directly (3):
- b3glctb (beta 3-glucosyltransferase b): enables, IDA PMID:28926587; IEA
- si:dkey-56i24.1 (si:dkey-56i24.1): enables, IBA; IEA
- zgc:194839 (zgc:194839): enables, IBA; IEA

Genes annotated directly: enables, IEA (72):
fut9b.1, c1galt1la, parp14rs1, b4galt2, pigb, gxylt1a, glt8d1, parp10, fut9b.6, mfng, tnksa, gcnt4a, parp9, ext1b, piga, ogt.2, si:dkey-199f5.8, si:ch211-163c2.3, c1galt1lb, gyg2, fut9b.3, si:ch73-252i11.1, c1galt1a, alg11, si:ch1073-440p11.2,
ft2, parp142.2, ft1, large2, ext2, alg9, fut8a, parp2, qtman, xxylt1, parp4, extl3, gcnt4b.1, tiparp, gcnt3, parp6b, ext1c, b4galt7, xylt2, b4galt1, large1, alg2, pomgnt2, rfng, si:zfos-464b6.2,
fut9b.2, gxylt1b, tnksb, fut7, c1galt1b, gcnt7, parp14rs4, parp14rs3, parp11, fut9b.5, eogt, b4galt4, fut8b, glt1d1, b4galt3, gcnt4b.2, b4galt5, zmp:0000001132, parp14rs2.1, ext1a, tymp, parp12a

Genes annotated directly: enables, IBA (5):
b3gnt5a, gbgt1l8, b3galt4, gbgt1l3, b3gnt5b

Further genes annotated to more specific terms (161):
st6galnac6, ugt5b1, b4galnt3a, st6galnac, has1, mgat4a, gbgt1l2, lacc1, umps, galnt1, b3galt1a, colgalt2a, galnt2, mgat1b, alg10, galnt3, upp1, pigv, pigp, st3gal2, aglb, ugt1a2, galnt8b.1, pigm, si:ch211-51i16.1,
qtgal, tmtc3, st6galnac5b, pofut1, b4gat1, agla, galnt14, galntl6, ugt5g1, pomt1, im:7140096, b3gat3, stt3b, chs4, b3gnt9, uggt2, ugt2a4, zgc:92907, mtap, qtrt2, alg6, st6gal2a, galnt16, galnt10, art4,
galnt12, pomgnt1, st8sia1, gbe1b, pygl, parp12b, pomt2, ugt5a1, ugt5b6, gbgt1l5, pygmb, nampt4.1, galnt8a.1, pofut4, mgat4c, b3gnt3.1, pofut3, b4galnt4b, gig2d, colgalt1a, st6gal1, ugt1ab, st3gal3b, b4galnt3b, ugt2a5,
si:dkey-175m17.6, gmds, ugt1a1, st8sia6, mgat4b, csgalnact1a, tmtc1, mphosph8, b4galnt2.1, chs3, colgalt1b, ugt5b2, b3gnt2b, mgat3b, ugt5a5, ugt5a2, alg5, b4galnt4a, colgalt2b, b3gnt2l, has3, poglut2, ugt5e1, b3gat1b, nampt3.1,
gys2, ugt2b5, ugt1a5, ugt2b6, tmtc4, gba1, qtrt1, nampt2, parp1, ugt5a3, zgc:101663, st8sia5, nampt1, galnt18b, nampt3.2, st8sia7.2, si:dkey-160o24.3, st6galnac5a, ugt5b3, galnt11, pygb, galnt13, b3gnt3.2, gig2l, ugt2a1,
st3gal1, ugt1a6, gbe1a, b3gat1a, zmp:0000001331, mgat1a, si:ch211-145b13.6, st6galnac1.1, alg13, chs1, ugt2b1, b3galt10.2, ugt8, b4galnt1b, b3gnt2a, st8sia7.1, galnt9, ugt5c3, st3gal3a, st3gal1l, prtfdc1a, uggt1, gbgt1l6, b3galnt2, si:ch73-91k6.2,
ugt5a4, zmp:0000000997, b3gnt3.3, galnt17, mgat3a, im:7160088, st6galnac2, galnt7, rxylt1, pnp6, csgalnact2
